Organism: Homo sapiens
Source: miEAA, miRTarBase mature

microRNAs (1):
hsa-miR-335-5p

microRNA set: GAS2L2
